Organism: Homo sapiens
Source: Alliance of Genome Resources disease annotations
Evidence codes: IAGP association of genotype and phenotype; IEA electronic annotation; IEP expression pattern

Associated genes (14):
- CCR2 (C-C motif chemokine receptor 2): marker via orthology, IEA based on Ccr2 (Rno)
- CD80 (CD80 molecule): marker, IEP PMID:21310664
- CXCR2 (C-X-C motif chemokine receptor 2): implicated via orthology, IEA based on Cxcr2 (Rno)
- ENTPD1 (ectonucleoside triphosphate diphosphohydrolase 1): marker via orthology, IEA based on Entpd1 (Rno)
- KLK6 (kallikrein related peptidase 6): implicated, IAGP PMID:12023317
- MBP (myelin basic protein): implicated via orthology, IEA based on Mbp (Rno)
- MRS2 (magnesium transporter MRS2): implicated via orthology, IEA based on Mrs2 (Rno)
- MYC (MYC proto-oncogene, bHLH transcription factor): implicated, IAGP PMID:22076651
- NEFL (neurofilament light chain): marker, IEP PMID:31383792
- NKX2-2 (NK2 homeobox 2): marker via orthology, IEA based on Nkx2-2 (Rno)
- PTGS2 (prostaglandin-endoperoxide synthase 2): marker, IEP PMID:14694045
- S100B (S100 calcium binding protein B): implicated via orthology, IEA based on S100b (Rno)
- TSLP (thymic stromal lymphopoietin): marker via orthology, IEA based on Tslp (Rno)
- TUBB4A (tubulin beta 4A class IVa): implicated via orthology, IEA based on Tubb4a (Rno)

Further genes annotated to more specific terms (177):
GSTT1, IL2RA, APOA4, VPS11, AIMP2, HYCC2, HLA-DPB1, EDN1, IL4R, PLP1, HLA-DRB3, SLC11A1, PLA2G7, CCL13, PADI2, B4GALT6, CAV1, VDR, CD40, PHACTR2, CIITA, ATP11A, FAS, MLC1, PRKN,
IL4, CTSB, SLC25A12, GALC, IGF2, TREX1, FASLG, HLA-DQB1, MT-ATP8, TNFRSF1A, ACHE, SLC35B2, HYCC1, GSTM3, GSTP1, IFNB1, POLR3B, ADIPOQ, LRCH1, MOG, CLDN11, SOX2, PMP22, CD46, RGMA,
MT-ND1, MAG, TLR4, GLI1, H6PD, HEPACAM, GC, SHH, BCL2L2, NOTCH4, CD28, GPRC5B, AIRE, HCRT, NOD2, EPRS1, KLC1, JAG1, AGER, IL1B, NECTIN2, TMEM63A, CD59, NEFH, APOC2,
NDUFS2, FCGR3A, TIMP1, MPHOSPH9, POLR1A, SH2D2A, CCL1, GDNF, KIF1B, MMP12, CNP, CACNA1B, HSPA8, HLA-DRA, KIF5A, CCR5, RNF220, HSP90AB1, CHI3L1, IL21, GJC2, AQP1, PSAP, MT-ND2, ACAN,
CHIT1, CLEC16A, POLR3K, GSTM1, NGFR, NOG, CD86, HIKESHI, CCL5, SERPINE1, IFNG, POLG, IL17A, GRM8, B4GALT5, AIMP1, HDAC1, CHIA, GRN, MAL, TMEM163, CCR3, BCHE, IL32, RHOA,
CST3, BDNF, HLA-DRB1, MECR, PRF1, ARSA, DEGS1, CNTF, HSPD1, APOA1, CD24, IL23R, PSMB9, PTPRC, PSAPL1, MMP9, HAVCR1, RARS1, CTLA4, HLA-DQA1, CXCL8, IL6, ADAMTS14, COL1A1, PNMT,
TMEM106B, PYCR2, IRF5, CMPK2, MT-ATP6, SFTPB, SPP1, GABRA3, UFM1, TNF, AQP4, TNFSF9, CD36, HLA-DRB5, IL13, A2M, AGT, MMP19, CCL7, IGFBP3, CSPG4, IL21R, TAP2, POLR1C, CCL2,
POLR3A, CTSS

Disease: demyelinating disease
A central nervous system disease that is characterized by damage to the myelin sheath present around nerve axons.
Identifier: DOID:3213
Synonyms: Clinically Isolated CNS Demyelinating Syndrome; demyelinating diseases; Demyelinating Disorder; Demyelinating Disorders; Demyelination; Demyelinations
Parent terms: is a neurodegenerative disease
Child terms with annotated genes: polyradiculoneuropathy (10); central pontine myelinolysis (2); progressive multifocal leukoencephalopathy (1); Demyelinating Autoimmune Diseases, CNS (138); Hereditary Central Nervous System Demyelinating Diseases (41)
